3,5-dibromo-2-(2,4-dibromophenoxy)phenol
Homo sapiens, Harmonizome dataset CTD Gene-Chemical Interactions

Link: http://ctdbase.org/detail.go?type=chem&acc=C085794
Set type: chemical
Association: gene-chemical associations by manual literature curation
Measurement: association by literature curation

Genes (7):
- CHRNA4 (cholinergic receptor nicotinic alpha 4 subunit)
- CHRNB2 (cholinergic receptor nicotinic beta 2 subunit)
- GABRA1 (gamma-aminobutyric acid type A receptor subunit alpha1)
- GABRB2 (gamma-aminobutyric acid type A receptor subunit beta2)
- GABRG2 (gamma-aminobutyric acid type A receptor subunit gamma2)
- SERPINA7 (serpin family A member 7)
- TTR (transthyretin)
